Transcription factor: ASCL2 (achaete-scute family bHLH transcription factor 2)
Species: Homo sapiens
Database: ChEA3 tissue library, adipose
Content: genes co-expressed with the factor in samples of this tissue

Co-expressed genes (300):
LYL1, SIGIRR, USF2, DDAH2, ACBD4, FCGRT, TLE2, CLDN5, PRSS36, ARHGAP4, SYNGR2, TLE5, TNFRSF18, SPSB3, SOD3, TNFRSF14, CRIP1, AVPR2, PLAC9, VWA1, TNFSF12, BCAM, SDR39U1, RENBP, C1QTNF4,
VEGFB, MARCHF2, TYMP, NPEPL1, GIMAP1-GIMAP5, RNPEPL1, GRK2, ABTB1, NOXA1, PRR14, IGFLR1, ZNF358, UNC93B1, ARHGAP45, SLC2A8, GPX1, PALM, CLEC3B, CYBA, TRIM47, RARRES2, SH3GLB2, SLC2A4RG, KANK3, TPSB2,
RHOXF1, CHST13, FLOT1, MOB2, SYCE1L, ADM5, SAP25, CST3, CPLX1, CRIP2, TINAGL1, HAPLN2, LFNG, TRIM8, ITPK1, C16orf86, CDC37, AGPAT2, SNCG, NHERF2, CNPPD1, KIF26A, ARRDC1, PNMA8B, HLA-F,
GSDMD, CLEC14A, RASSF1, FBXW4, RAB11B, MMP28, ADRA2A, HLA-DPB1, DNAJB2, PLVAP, YPEL3, CDKN1C, CLEC4GP1, WNT11, ARL8A, ARHGEF1, CFD, C1QA, EGFL7, PNPLA2, POLR2E, EML3, CHRD, TBC1D17, TMEM109,
MAF1, H1-10, MAP3K11, DMTN, MAPK3, SH2D3C, TSPAN4, PARP10, RASIP1, CD151, AKAP17A, CPNE2, TSPAN15, GJA4, STK40, COL18A1, STARD3, TMEM259, RGS11, TMEM204, VPS28, LIPE, DGKZ, SCARF1, DECR2,
FRS3, OXER1, LGALS3, RGL2, SH2B1, FADS3, GNAI2, GPX4, NPDC1, NRROS, CTDSP1, INTS15, RRAS, DGAT1, CIMAP1B, JAG2, CCDC107, ENGASE, CYGB, RNF208, TAF1C, TNFSF12-TNFSF13, GAS2L1, GIMAP1, CDK11B,
GPRC5C, HSF4, C2CD4C, DCAF15, B3GALT4, HSPB2-C11orf52, RAB24, ANXA11, ZMIZ2, DPP7, MUM1, LRP3, ICAM2, SCAMP2, ZNF541, ZBTB7B, CD14, SNRNP70, SIT1, MCOLN1, AVP, CHADL, LGI4, SELENOW, LAMB3,
FO538757.1, UCKL1, LTBP4, ZFTRAF1, HOOK2, CTSH, C1QC, ABHD17A, CHMP4B, MFNG, RAB5C, ESAM, ZNF219, GDF10, PTP4A3, GET4, ARHGAP27, PIM3, DLX5, FOXS1, VSIR, LILRB5, TMIE, IRX6, EXOC3L1,
ARHGEF40, CALML4, GHDC, CCM2L, PKN1, HLA-B, HDAC10, CRYBB1, NUCB1, RNF130, INF2, SPNS2, GDPD5, IRF5, REPIN1, RAMP3, SLC12A7, RAMP2, PKN3, TRIP10, BTBD6, EGLN2, PHF1, CEBPA, GNPTG,
TUBG2, TFEB, JUP, TESK1, TMC6, C1QTNF5, NAPA, TNK2, INPP5K, GATA3, RHPN1, VMO1, HSPA12B, TNFAIP2, RHOT2, CCS, FAM241B, ADIRF, NCF4, UNC119, CDK2AP2, RALY, WASH3P, CEMP1, KIFC2,
BOK, CYBC1, SOX18, CTSF, GSTK1, EFHD2, CALB2, SCN1B, COX4I2, LSP1, ZNF385A, INO80E, DAB2IP, OCEL1, ZFAND2B, ATP6V0E2, FAM50B, RBP4, TCIRG1, TRIR, FERMT3, TMEM205, FLOT2, SSBP4, LRRC61,
CLEC2L, ULK3, MGLL, RFNG, EPOR, PPP1R12C, RNASE1, TEPSIN, SLC25A28, RP11-81M19.3, GSC, PLEKHG5, SYVN1, QDPR, CCDC124, CYSTM1, EVL, CIMAP1D, TMEM37, AC255361.1, CROCC, RDH5, TFE3, SLC29A1, MT-ATP6
